# RIB(WBbt:0005834)

Organism: Caenorhabditis elegans
Source: WormEnrichr library Anatomic Associations WormBase 2018
Set type: genes associated with an anatomical structure

Genes (21):
- zig-5 (Zwei Ig domain protein zig-5)
- snf-11 (Transporter)
- rig-6 (Contactin rig-6)
- ser-4 (G-protein coupled receptors family 1 profile domain-containing protein)
- unc-47 (Vesicular GABA transporter)
- unc-25 (Glutamate decarboxylase;Glutamate decarboxylase 1)
- cho-1 (High-affinity choline transporter 1)
- egl-4 (cGMP-dependent protein kinase;cGMP-dependent protein kinase egl-4)
- tax-6 (Serine/threonine-protein phosphatase 2B catalytic subunit)
- acr-16 (Acetylcholine receptor subunit alpha-type acr-16)
- mgl-3 (G-protein coupled receptors family 3 profile domain-containing protein)
- sto-3 (Stomatin-3)
- unc-17 (Vesicular acetylcholine transporter unc-17)
- flp-20 (FMRF-Like Peptide)
- dop-6 (G-protein coupled receptors family 1 profile domain-containing protein)
- unc-29 (Acetylcholine receptor subunit beta-type unc-29)
- unc-9 (Innexin;Innexin unc-9)
- unc-46 (Lysosome-associated membrane glycoprotein 5)
- aptf-1 (Transcription factor aptf-1)
- coel-1 (Tubulin-specific chaperone cofactor E-like protein)
- dop-5 (G-protein coupled receptors family 1 profile domain-containing protein)
